fear response
Homo sapiens, Gene Ontology annotations

The response of an organism to a perceived external threat.

Identifier: GO:0042596
Synonyms: physiological fear response
Parent terms: is a multicellular organismal response to stress
Child terms with annotated genes: behavioral fear response (7)
Aspect: biological process
Evidence codes: IEA electronic annotation; ISS sequence or structural similarity

Genes annotated directly (2):
- CRHR1 (corticotropin releasing hormone receptor 1): involved in, IEA
- DRD4 (dopamine receptor D4): involved in, ISS

Further genes annotated to more specific terms (6):
DEAF1, HTR1A, MAPK8IP2, HTR2C, ATP1A2, MDK
